Zimelidine dihydrochloride monohydrate
Homo sapiens, Probes & Drugs

Targets (13):
- ALOX15 (arachidonate 15-lipoxygenase): biochemical pActivity 5.3
- CHRM1 (cholinergic receptor muscarinic 1): biochemical pActivity 4.78
- CYP1A2 (cytochrome P450 family 1 subfamily A member 2): biochemical pActivity 4.4
- CYP2C19 (cytochrome P450 family 2 subfamily C member 19): biochemical pActivity 4.6
- CYP2C9 (cytochrome P450 family 2 subfamily C member 9): biochemical pActivity 5.3
- CYP2D6 (cytochrome P450 family 2 subfamily D member 6 (gene/pseudogene)): biochemical pActivity 5.5
- CYP3A4 (cytochrome P450 family 3 subfamily A member 4): biochemical pActivity 5.2
- HIF1A (hypoxia inducible factor 1 subunit alpha): biochemical pActivity 5.9
- HPGD (15-hydroxyprostaglandin dehydrogenase): biochemical pActivity 5.05
- KDM4E (lysine demethylase 4E): biochemical pActivity 4.7
- NFKB1 (nuclear factor kappa B subunit 1): biochemical pActivity 5.45
- SLC6A2 (solute carrier family 6 member 2): biochemical pActivity 4.62
- SLC6A4 (solute carrier family 6 member 4): biochemical pActivity 5.77
